Organism: Homo sapiens
Source: Enrichr library DisGeNET
Set type: genes associated with a disease
Resource: https://www.disgenet.org

Genes (11):
- SLC46A1 (solute carrier family 46 member 1)
- IL17RC (interleukin 17 receptor C)
- COL7A1 (collagen type VII alpha 1 chain)
- FERMT1 (FERM domain containing kindlin 1)
- TRAF3IP2 (TRAF3 interacting protein 2)
- IL17RA (interleukin 17 receptor A)
- IL17F (interleukin 17F)
- STAT3 (signal transducer and activator of transcription 3)
- SLC39A4 (solute carrier family 39 member 4)
- TP53 (tumor protein p53)
- CLEC7A (C-type lectin domain containing 7A)

Gene list: Cheilitis
